Organism: Homo sapiens
Source: Gene Ontology annotations
Aspect: biological process
Evidence codes: IBA biological aspect of ancestor; IDA direct assay; IEA electronic annotation; IMP mutant phenotype; ISS sequence or structural similarity

Genes annotated directly (12):
- ARFGEF1 (ARF guanine nucleotide exchange factor 1): involved in, IMP PMID:22084092
- CYRIB (CYFIP related Rac1 interactor B): involved in, IMP PMID:30250061
- HIP1R (huntingtin interacting protein 1 related): involved in, IMP (part of regulation of clathrin-dependent endocytosis) PMID:17318189; IEA
- KANK1 (KN motif and ankyrin repeat domains 1): acts upstream of or within, IDA PMID:17996375 | involved in, IDA PMID:18458160; IEA; IBA
- KANK2 (KN motif and ankyrin repeat domains 2): involved in, IEA
- MIR214 (microRNA 214): involved in, ISS (occurs in vascular associated smooth muscle cell)
- MYADM (myeloid associated differentiation marker): involved in, IMP (part of endothelium) PMID:23264465
- PRKCD (protein kinase C delta): involved in, ISS; IEA
- SLIT2 (slit guidance ligand 2): involved in, IDA PMID:19759280
- TMSB4X (thymosin beta 4 X-linked): involved in, IDA (occurs in granulocyte) PMID:1447300; IDA PMID:1999398
- TWF1 (twinfilin actin binding protein 1): involved in, IEA; ISS PMID:12807912
- TWF2 (twinfilin actin binding protein 2): involved in, IEA; ISS PMID:12807912

Genes annotated directly: involved in, IEA; IBA (5):
- KANK3 (KN motif and ankyrin repeat domains 3)
- KANK4 (KN motif and ankyrin repeat domains 4)
- SSH1 (slingshot protein phosphatase 1)
- SSH2 (slingshot protein phosphatase 2)
- SSH3 (slingshot protein phosphatase 3)

Further genes annotated to more specific terms (25):
- TMOD4 (tropomodulin 4)
- SVIL (supervillin)
- TRIOBP (TRIO and F-actin binding protein)
- LMOD1 (leiomodin 1)
- ADD3 (adducin 3)
- CAPZA1 (capping actin protein of muscle Z-line subunit alpha 1)
- SCIN (scinderin)
- RDX (radixin)
- TMOD1 (tropomodulin 1)
- TMOD2 (tropomodulin 2)
- CAPZA3 (capping actin protein of muscle Z-line subunit alpha 3)
- ADD1 (adducin 1)
- CAPG (capping actin protein, gelsolin like)
- CAPZA2 (capping actin protein of muscle Z-line subunit alpha 2)
- FLII (FLII actin remodeling protein)
- LMOD2 (leiomodin 2)
- LMOD3 (leiomodin 3)
- VIL1 (villin 1)
- VILL (villin like)
- GSN (gelsolin)
- CAPZB (capping actin protein of muscle Z-line subunit beta)
- AVIL (advillin)
- TMOD3 (tropomodulin 3)
- EPS8 (EGFR pathway substrate 8, signaling adaptor)
- ADD2 (adducin 2)

GO term: negative regulation of actin filament polymerization
Any process that stops, prevents, or reduces the frequency, rate or extent of actin polymerization.
Identifier: GO:0030837
Synonyms: down regulation of actin filament polymerization; down-regulation of actin filament polymerization; downregulation of actin filament polymerization; negative regulation of actin polymerization
Parent terms: is a regulation of actin filament polymerization; is a negative regulation of protein polymerization; is a negative regulation of cytoskeleton organization; is a negative regulation of supramolecular fiber organization
Regulates: negatively regulates actin filament polymerization
Child terms with annotated genes: actin filament capping (27)
